GO term: constitutive protein ectodomain proteolysis
Species: Gallus gallus
Database: Gene Ontology annotations
Description: The proteolytic cleavage of transmembrane proteins and release of their ectodomain that occurs constantly, regardless of environmental conditions or demands.
Identifier: GO:0051089
Parent terms: is a membrane protein ectodomain proteolysis
Aspect: biological process
Evidence codes: IEA electronic annotation

Genes annotated directly (1):
- ADAM10 (ADAM metallopeptidase domain 10): involved in, IEA
